Organism: Homo sapiens
Source: miEAA, miRTarBase mature

microRNAs (65):
hsa-miR-623, hsa-miR-1306-5p, hsa-miR-221-3p, hsa-miR-6753-3p, hsa-miR-9-5p, hsa-miR-93-5p, hsa-miR-3164, hsa-miR-581, hsa-miR-938, hsa-miR-3924, hsa-miR-6808-3p, hsa-miR-369-3p, hsa-miR-5580-3p, hsa-miR-30b-5p, hsa-miR-6820-3p, hsa-miR-216b-3p, hsa-miR-92b-3p, hsa-miR-224-5p, hsa-miR-30a-5p, hsa-miR-125b-2-3p, hsa-miR-7107-3p, hsa-miR-4685-3p, hsa-miR-1277-5p, hsa-miR-363-3p, hsa-miR-30d-5p,
hsa-miR-6780b-3p, hsa-miR-3157-3p, hsa-miR-374b-5p, hsa-miR-92a-3p, hsa-miR-5692c, hsa-miR-367-3p, hsa-let-7e-5p, hsa-miR-1260b, hsa-miR-5692b, hsa-miR-758-3p, hsa-miR-532-3p, hsa-miR-6832-3p, hsa-miR-6758-5p, hsa-miR-137-3p, hsa-miR-588, hsa-miR-30e-5p, hsa-miR-3692-3p, hsa-miR-32-5p, hsa-miR-567, hsa-miR-943, hsa-miR-1224-3p, hsa-miR-223-5p, hsa-miR-568, hsa-miR-1228-3p, hsa-let-7a-5p,
hsa-miR-6886-3p, hsa-miR-25-3p, hsa-miR-3118, hsa-miR-4780, hsa-miR-1260a, hsa-miR-374a-5p, hsa-miR-4701-5p, hsa-miR-4287, hsa-miR-297, hsa-miR-134-5p, hsa-miR-6856-5p, hsa-miR-375-3p, hsa-miR-4263, hsa-miR-30c-5p, hsa-miR-874-3p

microRNA set: LHFPL2
